Gene set: imd
Species: Homo sapiens
Database: Harmonizome dataset GeneRIF Biological Term Annotations
Set type: biological term
Association: gene-biological term associations from literature-supported statements describing functions of genes
Measurement: association by literature curation

Genes (8):
- ADM (adrenomedullin)
- ADM2 (adrenomedullin 2)
- CALCRL (calcitonin receptor like receptor)
- CXCL8 (C-X-C motif chemokine ligand 8)
- RAC2 (Rac family small GTPase 2)
- RAMP1 (receptor activity modifying protein 1)
- TGFB1 (transforming growth factor beta 1)
- VEGFA (vascular endothelial growth factor A)
